Term: peripheral blood
Species: Sus scrofa
Database: TISSUES (Jensen lab), knowledge channel; confidence from 1 to 5
Description: Blood circulating throughout the body.
Identifier: BTO:0000553
Parent terms: part of blood
Aspect: BrendaTissueOBO

Genes annotated directly: confidence 4, UniProtKB-RC (7):
ATP8 CDSN CTSH IL12A IL7 RIGI TCF19
